Organism: Canis lupus familiaris
Source: Gene Ontology annotations
Aspect: biological process
Evidence codes: IEA electronic annotation

Genes annotated directly (1):
- VSIR (V-set immunoregulatory receptor): involved in, IEA

GO term: positive regulation of collagen catabolic process
Any process that activates or increases the frequency, rate or extent of collagen catabolism. Collagen catabolism is the proteolytic chemical reactions and pathways resulting in the breakdown of collagen in the extracellular matrix.
Identifier: GO:0120158
Synonyms: positive regulation of collagen breakdown; positive regulation of collagen catabolism; positive regulation of collagen degradation; up regulation of collagen catabolic process; up-regulation of collagen catabolic process; upregulation of collagen catabolic process
Parent terms: is a positive regulation of catabolic process; is a regulation of collagen catabolic process; is a positive regulation of collagen metabolic process
Regulates: positively regulates collagen catabolic process
